EPHA2
Homo sapiens, Harmonizome dataset Kinase Library Tyrosine Kinome Atlas

EPH receptor A2. This gene belongs to the ephrin receptor subfamily of the protein-tyrosine kinase family. EPH and EPH-related receptors have been implicated in mediating developmental events, particularly in the nervous system. Receptors in the EPH subfamily typically have a single kinase domain and an extracellular region containing a Cys-rich domain and 2 fibronectin type III repeats. The ephrin receptors are divided into 2 groups based on the similarity of their extracellular domain sequences and their affinities for binding ephrin-A and ephrin-B ligands. This gene encodes a protein that binds ephrin-A ligands. Mutations in this gene are the cause of certain genetically-related cataract disorders.[provided by RefSeq, May 2010] (NCBI Entrez Gene Database, 1969)

Set type: kinase
Association: substrate-kinase associations from high-thorughput and low-thoroughput phosphoproteomics data
Measurement: protein expression by mass spectrometry

Genes (100):
- THEMIS2 (thymocyte selection associated family member 2)
- LSM14B (LSM family member 14B)
- IPO8 (importin 8)
- RABL6 (RAB, member RAS oncogene family like 6)
- YEATS2 (YEATS domain containing 2)
- MCEMP1 (mast cell expressed membrane protein 1)
- DPF2 (double PHD fingers 2)
- ZNF598 (zinc finger protein 598, E3 ubiquitin ligase)
- TWF1 (twinfilin actin binding protein 1)
- DYNC1LI2 (dynein cytoplasmic 1 light intermediate chain 2)
- PRRG1 (proline rich and Gla domain 1)
- RNF2 (ring finger protein 2)
- SH2D1B (SH2 domain containing 1B)
- ALOX5 (arachidonate 5-lipoxygenase)
- LRBA (LPS responsive beige-like anchor protein)
- CFAP97 (cilia and flagella associated protein 97)
- HBS1L (HBS1 like translational GTPase)
- ARHGEF40 (Rho guanine nucleotide exchange factor 40)
- ZSCAN25 (zinc finger and SCAN domain containing 25)
- PRRC2B (proline rich coiled-coil 2B)
- COPB2 (coat protein complex I subunit beta 2)
- LAX1 (lymphocyte transmembrane adaptor 1)
- SLC12A5 (solute carrier family 12 member 5)
- SHE (Src homology 2 domain containing E)
- CAPN2 (calpain 2)
- FHOD1 (formin homology 2 domain containing 1)
- PTPRB (protein tyrosine phosphatase receptor type B)
- DYNC1LI1 (dynein cytoplasmic 1 light intermediate chain 1)
- MAGED2 (MAGE family member D2)
- CENPE (centromere protein E)
- IKZF3 (IKAROS family zinc finger 3)
- RABGAP1L (RAB GTPase activating protein 1 like)
- LCP2 (lymphocyte cytosolic protein 2)
- ARAP3 (ArfGAP with RhoGAP domain, ankyrin repeat and PH domain 3)
- SLC39A3 (solute carrier family 39 member 3)
- ARHGEF16 (Rho guanine nucleotide exchange factor 16)
- ARRDC3 (arrestin domain containing 3)
- NAALADL2 (N-acetylated alpha-linked acidic dipeptidase like 2)
- FGD6 (FYVE, RhoGEF and PH domain containing 6)
- KCTD12 (potassium channel tetramerization domain containing 12)
- EIF1 (eukaryotic translation initiation factor 1)
- EIF1B (eukaryotic translation initiation factor 1B)
- FHIT (fragile histidine triad diadenosine triphosphatase)
- KCNN1 (potassium calcium-activated channel subfamily N member 1)
- VPS28 (VPS28 subunit of ESCRT-I)
- ABCC2 (ATP binding cassette subfamily C member 2)
- GAPT (GRB2 binding adaptor protein, transmembrane)
- N4BP3 (NEDD4 binding protein 3)
- SF3A3 (splicing factor 3a subunit 3)
- C9orf78 (chromosome 9 open reading frame 78)
- ARID4B (AT-rich interaction domain 4B)
- SHTN1 (shootin 1)
- PSMB4 (proteasome 20S subunit beta 4)
- NAP1L1 (nucleosome assembly protein 1 like 1)
- HDAC6 (histone deacetylase 6)
- DLG3 (discs large MAGUK scaffold protein 3)
- ARHGAP35 (Rho GTPase activating protein 35)
- TRIP11 (thyroid hormone receptor interactor 11)
- TWF2 (twinfilin actin binding protein 2)
- CMPK1 (cytidine/uridine monophosphate kinase 1)
- ARHGAP5 (Rho GTPase activating protein 5)
- RPS6KB2 (ribosomal protein S6 kinase B2)
- SPTLC2 (serine palmitoyltransferase long chain base subunit 2)
- VSIG4 (V-set and immunoglobulin domain containing 4)
- LY6G6F (lymphocyte antigen 6 family member G6F)
- GUCY1B1 (guanylate cyclase 1 soluble subunit beta 1)
- CNOT9 (CCR4-NOT transcription complex subunit 9)
- RAD9A (RAD9 checkpoint clamp component A)
- ARHGAP30 (Rho GTPase activating protein 30)
- NDUFV2 (NADH:ubiquinone oxidoreductase core subunit V2)
- STING1 (stimulator of interferon response cGAMP interactor 1)
- LST1 (leukocyte specific transcript 1)
- CEP43 (centrosomal protein 43)
- CD244 (CD244 molecule)
- NYAP2 (neuronal tyrosine-phosphorylated phosphoinositide-3-kinase adaptor 2)
- SPRY4 (sprouty RTK signaling antagonist 4)
- PPP2R5E (protein phosphatase 2 regulatory subunit B'epsilon)
- PDCD5 (programmed cell death 5)
- FYB2 (FYN binding protein 2)
- C1orf210 (chromosome 1 open reading frame 210)
- ACOX1 (acyl-CoA oxidase 1)
- F5 (coagulation factor V)
- PSMC3 (proteasome 26S subunit, ATPase 3)
- GREB1 (growth regulating estrogen receptor binding 1)
- SYNCRIP (synaptotagmin binding cytoplasmic RNA interacting protein)
- BLNK (B cell linker)
- TRIOBP (TRIO and F-actin binding protein)
- MS4A2 (membrane spanning 4-domains A2)
- IFITM2 (interferon induced transmembrane protein 2)
- DLG2 (discs large MAGUK scaffold protein 2)
- PTPRH (protein tyrosine phosphatase receptor type H)
- PPBP (pro-platelet basic protein)
- EPB41L5 (erythrocyte membrane protein band 4.1 like 5)
- MCC (MCC regulator of Wnt signaling pathway)
- EPHB6 (EPH receptor B6)
- KLC3 (kinesin light chain 3)
- DAPP1 (dual adaptor of phosphotyrosine and 3-phosphoinositides 1)
- UMPS (uridine monophosphate synthetase)
- PTPRA (protein tyrosine phosphatase receptor type A)
- GCSAML (germinal center associated signaling and motility like)
